3-[(3-(2-CARBOXYETHYL)-4-METHYLPYRROL-2-YL)METHYLENE]-2-INDOLINONE
Homo sapiens, DGIdb

Targets (5):
- KDR (kinase insert domain receptor): inhibitor; GuideToPharmacology
- FGFR1 (fibroblast growth factor receptor 1): inhibitor; GuideToPharmacology
- FGFR3 (fibroblast growth factor receptor 3): JAX-CKB
- IGF2 (insulin like growth factor 2): NCI
- PDGFRB (platelet derived growth factor receptor beta): inhibitor; GuideToPharmacology
